Organism: Drosophila melanogaster
Source: Alliance of Genome Resources disease annotations
Evidence codes: IEA electronic annotation

Associated genes (2):
- ND-51 (NADH dehydrogenase (ubiquinone) 51 kDa subunit): implicated via orthology, IEA based on NDUFV1 (Hsa)
- ND-51L1 (NADH dehydrogenase (ubiquinone) 51 kDa subunit-like 1): implicated via orthology, IEA based on NDUFV1 (Hsa)

Disease: nuclear type mitochondrial complex I deficiency 4
A nuclear type mitochondrial complex I deficiency that has material basis in homozygous or compound heterozygous mutation in the NDUFV1 gene on chromosome 11q13.2.
Identifier: DOID:0112082
Synonyms: MC1DN4; NDUFV1-related condition; NDUFV1-related disorder; NDUFV1-related disorders
Parent terms: is a autosomal recessive disease; is a nuclear type mitochondrial complex I deficiency
